# caveolar macromolecular signaling complex

Organism: Homo sapiens
Source: Gene Ontology annotations
Aspect: cellular component
Evidence codes: IEA electronic annotation

A complex composed of proteins required for beta adrenergic receptor activation of protein kinase A. It includes the Cav 12. subunit of L-type calcium channel, protein kinase A regulatory subunit 2(PKAR2), adenyl cyclase, beta-adrenergic receptor, G-alpha-S, protein phosphatase 2A (PP2A) and caveolin 3 (CAV3).

Genes annotated directly (2):
- CAV1 (caveolin 1): part of, IEA
- CAV2 (caveolin 2): part of, IEA

Identifier: GO:0002095
Synonyms: caveolar macromolecular signalling complex
Parent terms: is a plasma membrane protein complex; part of caveola
